Organism: Homo sapiens
Source: Enrichr library Rummagene signatures
Set type: gene sets mined from supplementary tables of open-access papers
Resource: https://rummagene.com/

Labelled up (199):
ANGPT1, CST7, CCDC160, VCAN, IRAK3, IGF2, SIGLEC1, EGLN2, APOBR, SH2D1A, CEBPE, ZNF735, CD3E, LRG1, SGMS2, OIT3, ZNF208, RNF152, CDCP1, STPG4, FIGN, DIO3, TNR, HCAR3, ZIC1,
ADARB2, SCIMP, ACMSD, RUNX3, ZNF99, IRS4, PLEKHG6, SH3BP5, DNAJC22, LRRC32, TMC8, COL8A1, ADH1C, ABCC3, ADAM12, GMNC, HHIP, PRLR, ZNF679, TAL2, WDFY4, WWTR1, TLR7, BOK, NFKBIZ,
SERTAD4, FMO2, BNC1, APOD, TMEM200B, PGR, TMCC3, TACR3, GLI1, ZNF91, RAPGEF5, CTSW, PRRG4, CYB5R2, PLD5, MAB21L3, KLHL33, CHN2, MORC4, GJA4, KLK6, ADH1A, CPVL, FOXD4L5, ZNF506,
EVI2A, NKX6-1, MVB12B, ARL14EPL, PLA2G1B, CAPN13, GBP3, KLHL32, SLCO1A2, GABRR2, ACAN, DSCAML1, SIGLECL1, TNFSF8, PROX1, FOXD4L1, CD68, IRF8, CPQ, GBP2, MFSD6, MYOT, SYNE3, NKX6-2, MS4A14,
HSPB7, C1QTNF1, FOXD4L4, ANO4, CR1L, ZNF107, NXPE4, ADAMTSL3, GBP1, GLRA1, MYOD1, MYBL1, ZNF722, GPR34, OVOL3, FCGR2B, MMRN1, ITGA10, NIPAL4, ZNF486, LRP2, GFRA3, FAM222A, COL14A1, PDK4,
SLC5A11, TMTC2, CAPN3, ADGRD1, SGCA, C3AR1, ZNF729, MYO18A, CYP19A1, FOXD4L6, KCNJ2, OSM, KCNH8, SLAMF6, SIGLEC24P, P2RY14, CPA2, CLEC7A, TMEM119, PIK3AP1, SAMD4A, LRRC63, NOS3, CLCA4, CD48,
HCAR2, FCGR2C, ACSL1, TMEM235, B3GNT3, NTN1, SACK1E, SLC45A2, FOXD4, FCGR2A, FYB1, GPRC5A, GPR171, PTPN22, MACC1, CR1, CHST9, GABRQ, FGL2, CD163, FZD5, IP6K3, FOXD4L3, RIPOR3, TBC1D2,
NFE2, CD96, TAFA4, TLE4, MS4A7, CARD11, IL1RN, GBX1, ADH1B, NPNT, GALNT6, FHDC1, SPINK13, OTUD7A, AOAH, CRP, DCDC2C, GJB1, HEPHL1, TLR2, HSPA2, SPOCK3, STAT5A, VHL

Gene list: PMC7457273-13148 2020 916 MOESM5 ESM.xlsx-co-up PSEN1-N FUS-SYMBOL
Study: PMC7457273
